Il7r
Mus musculus, miEAA, miRTarBase mature

microRNAs (2):
- mmu-miR-758-3p
- mmu-miR-541-5p
